Organism: Rattus norvegicus
Source: Gene Ontology annotations
Aspect: molecular function
Evidence codes: IBA biological aspect of ancestor; IEA electronic annotation; ISO sequence orthology; TAS traceable author statement

Genes annotated directly (8):
- A2m (alpha-2-macroglobulin): enables, ISO
- Adam17 (ADAM metallopeptidase domain 17): enables, ISO
- Ltb (lymphotoxin beta): enables, TAS PMID:9552007
- Mmp8 (matrix metallopeptidase 8): enables, ISO
- Tmc8 (transmembrane channel-like 8): enables, IEA; ISO
- Tnfrsf1a (TNF receptor superfamily member 1A): enables, IBA; ISO
- Tnfrsf1b (TNF receptor superfamily member 1B): enables, IBA; ISO
- Traf2 (Tnf receptor-associated factor 2): enables, IEA; ISO

GO term: tumor necrosis factor binding
Binding to tumor necrosis factor, a proinflammatory cytokine produced by monocytes and macrophages.
Identifier: GO:0043120
Parent terms: is a cytokine binding
